Gene list: PC(20:3(8Z,11Z,14Z)/16:0)
Species: Homo sapiens
Database: Harmonizome dataset HMDB Metabolites of Enzymes
Link: http://www.hmdb.ca/metabolites/HMDB08397
Set type: metabolite
Association: protein-metabolite associations by manual literature curation
Measurement: association by literature curation

Genes (77):
ABCB4 APOA5 ARFGAP1 ATP10A ATP10B ATP10D ATP11A ATP11B ATP11C ATP8A1 ATP8A2 ATP8B1 ATP8B2 ATP8B3 ATP8B4 ATP9A BDH1 CEPT1 CHKA CHPT1 CLC LCAT LPCAT1 LPCAT2 LPCAT3
LRAT LYPLA1 LYPLA2 MOGAT2 PCTP PCYT1A PCYT1B PEBP1 PEBP4 PEMT PITPNA PITPNB PITPNM1 PITPNM2 PITPNM3 PLA2G10 PLA2G12A PLA2G12B PLA2G15 PLA2G1B PLA2G2A PLA2G2C PLA2G2D PLA2G2E PLA2G2F
PLA2G3 PLA2G4A PLA2G4B PLA2G4C PLA2G4D PLA2G4E PLA2G4F PLA2G5 PLA2G6 PLB1 PLCD3 PLD1 PLD2 PLD3 PLD4 PLD6 PLSCR1 PLSCR2 PLSCR3 PLSCR4 PLSCR5 PLTP PNPLA6 PTDSS1 SCGB1A1
SGMS1 SGMS2
